Transcription factor: ZNF687 (zinc finger protein 687)
Species: Homo sapiens
Database: ChEA3 tissue library, pancreas
Content: genes co-expressed with the factor in samples of this tissue

Co-expressed genes (300):
SETD1A, CIC, TIGD5, CASKIN2, STRN4, ZNF213, PTPN23, BCAR1, VPS51, IRF2BP1, RAB43, ZNF646, C2CD2L, RFX1, PPP1R26, ZBTB22, AP5B1, ZNF865, AXIN1, RNF40, ATG2A, TBC1D10B, SCAF1, SGSH, PKD1P1,
PRR12, FBRS, SH3GL1, PLEKHH3, XAB2, RP11-958N24.1, GMEB2, INTS1, DHX30, SCAMP4, TBC1D9B, ZBTB7B, ATG9A, ZNF316, ZNF282, ARHGEF11, PPAN-P2RY11, CACTIN, SMG5, NUMA1, ZNF628, DGCR2, TNRC18, MAP3K11, POLRMT,
ARHGAP39, NELFB, MAP1S, NCOR2, BCR, MNT, TAOK2, REXO1, DNAJC5, CHPF2, ZNF574, ERF, WDR24, ZNF219, CLCN7, RP5-1187M17.10, GHDC, SBF1, KATNIP, FHIP1B, ATP13A1, FZR1, ARL8A, ZER1, RP11-1212A22.1,
WDR81, CEP170B, PITPNM1, IGSF8, TRAF7, KLC2, GTPBP1, PATZ1, TMEM129, BRF1, USP19, TRIM11, RNF220, RAVER1, PLXNB2, ZNF335, PHETA1, RXRA, HSF1, SCAP, SETD1B, AP3D1, ZNF598, SIX5, RNPEPL1,
MARK4, INPP5E, GLIS2, KIFC3, PKN1, SLC38A10, ABCA2, SCRIB, ANKRD9, MED25, EVI5L, MEF2D, CENPB, TESK1, E4F1, SACK1H, FBXL19, LEMD2, CRTC2, BTBD2, DAGLA, CORO7, ATP13A2, ZNF768, NAGLU,
USP35, CARD10, TMEM250, TNK1, ZNF777, CTBP1, CHMP1A, PKD1P6, MLLT1, AP5Z1, PCNX3, CNPPD1, KLHL26, TMEM184B, BICRA, CDIPT, LRFN4, WIZ, SLC35C1, SLC26A1, ZNF205, TPRN, MED16, MEGF8, MBD3,
SPATA2L, ZNF358, PGAP6, CNOT12, MAN2B2, HGS, MAU2, MGRN1, ZNF512B, RAI1, MAN2B1, EDC4, HDAC11, PNPLA6, TMEM63B, CAPN10, CLPTM1, CHERP, LMF2, SNAPC4, PACS2, BRAT1, RUSF1, PELP1, FBXW5,
PKD1, KMT2B, GNA11, NCKAP5L, NAA60, AP2A1, AGRP, RPTOR, FIZ1, CDC42BPG, ZBED1, SRCAP, LAMA5, DGKQ, SYVN1, POR, HNF1A, PIK3R2, CCDC120, FLYWCH1, NCLN, FBXW4, TAB1, CLIP2, REPIN1,
XYLT2, ALG12, RUSC2, ESRRA, DENND4B, LRRC14, AHDC1, ZFP41, RNF31, CAPN15, SF3A2, ARHGEF34P, UPF1, MIDN, RNF123, SIPA1L3, ATN1, GAA, PIGQ, TMEM132A, KDM5C, ZNF496, MARK2, MED15, CSNK1G2,
TICAM1, FBRSL1, ZC3H7B, FBXL14, AGRN, PPP6R1, TUBGCP2, PLEKHM1, PRKAB1, TRIM8, CHPF, RAB40C, UBXN6, ITPK1, PIP5K1C, ZNF513, LAMB2, DVL3, LDB1, RANBP3, NDOR1, JUP, MED24, CLSTN1, SNX33,
RPUSD1, PPP6R2, PPP1R37, FAM234A, BAHCC1, NLRX1, TUT1, ANAPC2, TECPR1, UNC93B1, ACTR1B, PWWP2B, DVL1, TRMT61A, FOXP4, MVP, URGCP, VAC14, INPPL1, IL17RC, PLEC, KRABD3, CICP16, FKBP8, NOTCH1,
TSKU, PROB1, DDX54, FPGS, TMUB2, SSH3, DMWD, COQ8B, ATXN7L3, PIEZO1, NECAB3, AKT1, ABHD17AP1, TKFC, SRC, TFE3, NUTM2A, DGKZ, IFT140, RP11-291L22.9, KIAA2013, ZBTB47, ZNF517, ZDHHC1, OBSCN
